Transcription factor: AEBP1 (AE binding protein 1)
Species: Homo sapiens
Database: ChEA3 tissue library, skin
Content: genes co-expressed with the factor in samples of this tissue

Co-expressed genes (300):
PDGFRB LRP1 ADGRA2 COL6A1 MRC2 PLXND1 FBLN2 LAMB2 NFATC4 COL6A2 KANK2 PODN EMILIN1 RAB3IL1 ADAMTS2 ZCCHC24 C1R IGFBP4 ARHGEF25 CNTNAP1 MMP2 MRGPRF MTSS2 PCOLCE DAAM2
ENG SLIT3 CD248 ADAM33 ANGPTL2 PIP5K1C LOXL1 MXRA8 SSC5D SOD3 TNS2 NFIX FMOD ABL1 BGN COL1A2 TMEM119 MXRA5 MAN2B2 ZBTB47 COL16A1 COL1A1 ISLR VASN C1S
LAMA4 CPZ EFEMP2 FBLN1 THY1 MYL9 ANXA6 PCDHGC3 PKN1 EMILIN2 RCN3 RASA3 NUCB1 PCDHGB7 COL8A2 TWIST2 COL6A3 ATP8B2 TNFSF12 HSPG2 PPP1R9B CSF1 CYB5R3 OSBPL5 IL1R1
NID1 CERCAM CLIP2 TRIOBP SYDE1 FKBP10 SERPING1 EVA1B CREB3L1 HIC1 RAB11FIP3 COL12A1 PTK7 SNX9 PARVA VSTM4 RIN3 PCDHGA12 FBLN5 SECTM1 SVEP1 IDUA LRRC32 LRP3 CD81
EVC MEGF8 TLN1 C1QTNF5 NUMBL THBS2 PDZRN3 SDF4 TP53I11 LTBP3 SCARF2 DMPK PLBD2 MEGF6 ADRA2A CLIP3 SORBS3 THRA COL5A1 MLLT1 GLIS2 TNC C1QTNF1 TSPAN4 FAM20C
CLEC11A SLC38A10 CEMIP COL15A1 CHD3 LMOD1 HSPB6 GRK5 PEA15 PACS1 MGRN1 RRBP1 CTSA CHPF2 ADGRD1 PPP1R12C MGAT1 ZNF358 ACKR4 PNMA8B PLEKHA4 PAM CRTAP RP11-958N24.1 CCDC80
CUEDC1 PLPP3 EPHX1 NAGLU PLOD3 SPON2 LMCD1 NTN1 FLOT1 NFASC HGSNAT MYO1C RARA MXD4 RSPO3 PLEKHO2 ANPEP CXXC5 BAHCC1 SERPINH1 PRRX2 OS9 RIPOR3 TIMP2 SNED1
TMEM240 COL5A3 MYO9B SLC1A7 COL5A2 SELENON FBN1 ADAMTS10 ST6GALNAC6 GRINA LOX MFAP4 CTDSP1 FNDC1 LAMP1 CDIPT ABCA2 CTDSP2 SIX5 PRELP NID2 MAN2B1 ATP6V0CP3 PLPPR2 NCOR2
AP2A1 LZTS2 GPSM1 SLC39A13 BIN1 PALM2AKAP2 TGFB1I1 PLD3 CRTC1 CDH11 HHIPL1 TBC1D2B PXDN DCHS1 PLEKHO1 IQSEC1 PRRX1 PBXIP1 DIRAS1 EHD2 PLOD1 SRPX GYPC DPP7 GJD3
SKI PALM LTBP2 PTGIS A4GALT FBXL7 CD99 CTIF NFIC GGTLC4P ZYX SMPD1 TBX2 LRP10 RTL8C LMF2 KIRREL1 COLEC12 ADCY3 P3H3 TPCN1 AC234582.2 GNAI2 ANTXR1 ELN
TNRC18 OAF APBB1 PDE4A LIMS2 EGFL6 POFUT2 RECK TNFRSF1A C6orf89 ADAM12 CD151 ACVRL1 RPS6KA2 DENND5A CXCL12 CCDC92 NHERF2 MEIS3 TCIRG1 CPXM2 TRIM8 PKD1P1 MMP14 GAA
MARVELD1 SGSH PKD1 TNS3 TNS1 OLFML2B BACE1 CD276 ZNF865 MEF2D ADGRE5 MAPKAPK2 SHISA4 ARHGEF11 ACE ZDHHC1 PDGFRL ARSA DLG4 AHRR ROR2 PRKACA RIPOR1 MXRA7 MVP
